activating signal cointegrator 1 complex (GO:0099053)
Homo sapiens, miEAA, GO Annotations indirect mature

microRNAs (21):
hsa-miR-16-5p, hsa-miR-6768-3p, hsa-miR-4662a-5p, hsa-miR-3942-5p, hsa-let-7f-5p, hsa-miR-4999-5p, hsa-let-7b-5p, hsa-miR-4718, hsa-miR-1537-5p, hsa-miR-95-5p, hsa-miR-4728-3p, hsa-miR-1226-3p, hsa-let-7a-5p, hsa-miR-484, hsa-miR-4703-5p, hsa-miR-124-3p, hsa-miR-98-5p, hsa-miR-320a-3p, hsa-miR-26a-5p, hsa-miR-30a-5p, hsa-miR-425-5p
